Organism: Homo sapiens
Source: Enrichr library DisGeNET
Set type: genes associated with a disease
Resource: https://www.disgenet.org

Genes (19):
- AKT1 (AKT serine/threonine kinase 1)
- ARHGEF1 (Rho guanine nucleotide exchange factor 1)
- CCNA2 (cyclin A2)
- CCNB1 (cyclin B1)
- CCND1 (cyclin D1)
- CD68 (CD68 molecule)
- CDKN2A (cyclin dependent kinase inhibitor 2A)
- FLG (filaggrin)
- HLA-DQB1 (major histocompatibility complex, class II, DQ beta 1)
- HLA-DRB1 (major histocompatibility complex, class II, DR beta 1)
- KRT10 (keratin 10)
- LINC01191 (long independently transcribed non-coding RNA 1191)
- MIB1 (MIB E3 ubiquitin protein ligase 1)
- MKI67 (marker of proliferation Ki-67)
- MMUT (methylmalonyl-CoA mutase)
- PDXP (pyridoxal phosphatase)
- PIK3CA (phosphatidylinositol-4,5-bisphosphate 3-kinase catalytic subunit alpha)
- SEC14L2 (SEC14 like lipid binding 2)
- TP53 (tumor protein p53)

Gene set: Vulval intraepithelial neoplasia
